# RBM14

Organism: Homo sapiens
Source: miEAA, NPInter mature

microRNAs (37):
- hsa-miR-1205
- hsa-miR-1207-3p
- hsa-miR-1271-5p
- hsa-miR-1288-3p
- hsa-miR-1292-5p
- hsa-miR-140-3p
- hsa-miR-149-3p
- hsa-miR-152-3p
- hsa-miR-182-3p
- hsa-miR-186-3p
- hsa-miR-199a-5p
- hsa-miR-199b-5p
- hsa-miR-212-5p
- hsa-miR-224-3p
- hsa-miR-224-5p
- hsa-miR-30b-3p
- hsa-miR-3148
- hsa-miR-3150a-3p
- hsa-miR-3175
- hsa-miR-3192-5p
- hsa-miR-3195
- hsa-miR-330-3p
- hsa-miR-4286
- hsa-miR-4300
- hsa-miR-483-3p
- hsa-miR-505-3p
- hsa-miR-520f-3p
- hsa-miR-522-3p
- hsa-miR-524-3p
- hsa-miR-525-3p
- hsa-miR-548d-3p
- hsa-miR-548x-3p
- hsa-miR-5688
- hsa-miR-570-3p
- hsa-miR-657
- hsa-miR-920
- hsa-miR-96-3p
